# methylergometrine

Organism: Homo sapiens
Source: Probes & Drugs

Targets (30):
- HRH2 (histamine receptor H2): cellular pActivity 7.24
- FFP: biochemical pActivity 4.35
- HTR1B (5-hydroxytryptamine receptor 1B): biochemical pActivity 7.92
- USP2 (ubiquitin specific peptidase 2): biochemical pActivity 4.83
- HTR2B (5-hydroxytryptamine receptor 2B): agonist, partial agonist; biochemical pActivity 9.3; cellular pActivity 8.82; drug target
- SMN1 (survival of motor neuron 1, telomeric): biochemical pActivity 4.9
- HRH1 (histamine receptor H1): biochemical pActivity 5.58
- HTR2C (5-hydroxytryptamine receptor 2C): agonist; biochemical pActivity 8.3; cellular pActivity 8.04
- ADRA1A (adrenoceptor alpha 1A): biochemical pActivity 4.92; cellular pActivity 7.7
- HTR6 (5-hydroxytryptamine receptor 6): cellular pActivity 8.76
- ADRA2A (adrenoceptor alpha 2A): cellular pActivity 5.8
- ADRA2B (adrenoceptor alpha 2B): biochemical pActivity 6.46; cellular pActivity 6.51
- DRD3 (dopamine receptor D3): biochemical pActivity 6.54; cellular pActivity 7.01
- HTR2A (5-hydroxytryptamine receptor 2A): agonist; biochemical pActivity 9.4; cellular pActivity 8.59
- LMNA (lamin A/C): biochemical pActivity 4.9
- MEN1 (menin 1): biochemical pActivity 4.85
- ADRA2C (adrenoceptor alpha 2C): biochemical pActivity 5.77
- RECQL (RecQ like helicase): biochemical pActivity 4.45
- CYP2D6 (cytochrome P450 family 2 subfamily D member 6 (gene/pseudogene)): cellular pActivity 6.7
- DRD1 (dopamine receptor D1): antagonist; cellular pActivity 6.27; drug target
- DRD2 (dopamine receptor D2): cellular pActivity 6.32
- MAPT (microtubule associated protein tau): biochemical pActivity 5.3
- HTR1F (5-hydroxytryptamine receptor 1F): antagonist; biochemical pActivity 7.5
- CASP6 (caspase 6): biochemical pActivity 5.15
- ALDH1A1 (aldehyde dehydrogenase 1 family member A1): biochemical pActivity 5.45
- AR (androgen receptor): biochemical pActivity 4.75
- HTR1A (5-hydroxytryptamine receptor 1A): cellular pActivity 7.84
- KMT2A (lysine methyltransferase 2A): biochemical pActivity 4.85
- HTR1E (5-hydroxytryptamine receptor 1E): antagonist; biochemical pActivity 7.1
- ADRB1 (adrenoceptor beta 1): biochemical pActivity 5.44
